# SNAI2

Organism: Homo sapiens
Source: Harmonizome dataset TRANSFAC Predicted Transcription Factor Targets
Set type: transcription factor
Association: target gene-transcription factor associations predicted using known transcription factor binding site motifs
Measurement: association by computational motif search

snail family zinc finger 2. This gene encodes a member of the Snail family of C2H2-type zinc finger transcription factors. The encoded protein acts as a transcriptional repressor that binds to E-box motifs and is also likely to repress E-cadherin transcription in breast carcinoma. This protein is involved in epithelial-mesenchymal transitions and has antiapoptotic activity. Mutations in this gene may be associated with sporatic cases of neural tube defects. [provided by RefSeq, Jul 2008] (NCBI Entrez Gene Database, 6591)

Genes (1417):
A4GNT, AADACL3, ABCA3, ABCA7, ABCB9, ABCE1, ABCG1, ABHD11, ABHD16B, ABTB1, ACER1, ACHE, ACLY, ACOT11, ACOT6, ACOT7, ACP1, ACP5, ACSS2, ACTG2, ACTN4, ACTR6, ADA2, ADAM8, ADAMTSL2,
ADAP1, ADCK1, ADGRA1, ADGRG1, ADGRG3, ADORA2A, ADPRS, ADSL, ADSS1, AEBP1, AFG1L, AGER, AGO1, AGPAT2, AGRP, AGTRAP, AGXT, AHCYL2, AHRR, AIFM3, AK1, AKAP14, ALG6, ALKBH4, ALPP,
AMBP, AMIGO3, AMT, ANAPC2, ANAPC4, ANKDD1A, ANKRD12, ANKRD20A1, ANKRD20A2P, ANKRD20A3P, ANKRD23, ANKRD27, ANKRD30A, ANKRD30B, ANKRD46, ANXA8L1, ANXA9, AP1G1, AP1S3, AP3D1, APOBEC1, APOBEC3A, APOBEC3F, APOBR, APOC2,
APOL2, AQP12A, AQP12B, AQP3, ARAP2, ARF1, ARFRP1, ARG2, ARHGAP27, ARHGAP39, ARHGDIA, ARHGEF16, ARHGEF18, ARHGEF39, ARL2BP, ARL6IP4, ARMCX1, ARNT2, ARPC5L, ARPIN, ARPIN-AP3S2, ARRDC1, ASB6, ASCL2, ASCL3,
ASIC2, ASIP, ASMTL, ASPSCR1, ATAD2B, ATAD3C, ATF1, ATG101, ATG4D, ATOH8, ATP13A2, ATP2B3, ATP2C2, ATP5ME, ATP6AP1, ATP6V0C, ATP6V1C2, ATP6V1F, ATP8B3, ATXN1L, ATXN3, AUH, AURKC, AZU1, B3GNT3,
B4GALNT2, BAG5, BAIAP2L1, BAIAP3, BAK1, BANF2, BAZ1B, BBC3, BBLN, BBX, BCAM, BCAR1, BCL2L12, BCL7B, BCORL1, BCS1L, BEND7, BEST1, BEST3, BICDL2, BICRA, BIRC7, BMP1, BMP8A, BOD1L1,
BORCS7, BPY2, BPY2B, BPY2C, BRCA2, BRD9, BRF1, BRI3, BRICD5, BRK1, BRME1, BTBD6, BTF3L4, C10orf95, C11orf52, C15orf61, C19orf33, C1GALT1C1, C1orf115, C1orf35, C1orf53, C22orf15, C5AR2, C6orf118, C8orf74,
C9orf153, CA11, CA6, CA9, CABLES2, CABP2, CABP7, CACHD1, CACNA1H, CACNB2, CACTIN, CALML4, CALML6, CALY, CAMK2B, CAMK2N1, CAMKK1, CAMKK2, CAPN10, CARD14, CARNS1, CATIP, CBARP, CBX5, CC2D1A,
CCDC106, CCDC110, CCDC144A, CCDC154, CCDC170, CCDC22, CCDC27, CCDC28B, CCDC33, CCDC43, CCDC71, CCDC88B, CCL16, CCL17, CCL25, CCL4, CCL4L1, CCL4L2, CCM2, CCR2, CCT3, CD160, CD164L2, CD300C, CD300LF,
CD37, CD3E, CD3G, CD40, CD79B, CDC25C, CDC34, CDC42, CDC42EP5, CDH1, CDH15, CDH23, CDK10, CDK3, CDKL3, CDKN1A, CDKN2A, CDRT15L2, CEACAM16, CELA3A, CELA3B, CELF1, CENPM, CENPS, CENPS-CORT,
CEP104, CEP131, CEP164, CEP170B, CERS1, CERS3, CFAP141, CFAP46, CFAP96, CFB, CGA, CGAS, CHD8, CHID1, CHMP6, CHP1, CHRNE, CHST6, CIAO3, CIMAP1D, CIMIP2A, CLCN6, CLDN9, CLDND2, CLEC18A,
CLEC18B, CLEC18C, CLEC4C, CLIC3, CLN3, CLPB, CLUL1, CMIP, CNFN, CNOT1, COA7, COBL, COL18A1, COL20A1, COL26A1, COL6A2, COL9A1, COMMD7, COP1, CORO2B, CORO7, CORO7-PAM16, CORT, COX19, COX4I2,
COX5A, CPZ, CRACR2B, CRB3, CREB3L1, CREB3L3, CRELD2, CREM, CRHR2, CROCC, CRYAA, CSF2RA, CSNK1D, CST2, CST5, CSTB, CSTF1, CSTL1, CTRB1, CTRB2, CTRL, CUL5, CUL7, CUZD1, CYBA,
CYP11B2, CYP1A2, CYP26A1, CYP2A13, CYP2A7, CYP2D6, CYP4F12, CYP4F3, CZIB, D2HGDH, DAB2IP, DAG1, DALRD3, DAND5, DAOA, DAZAP2, DBH, DBNDD1, DBP, DCAF15, DDAH2, DDRGK1, DDX19A, DDX19B, DDX54,
DEFB119, DEPP1, DGKD, DGKZ, DHPS, DHX16, DHX34, DKK4, DLGAP4, DMD, DNAAF19, DNAJB11, DNAJC4, DNASE1L2, DNMT3A, DNTT, DOHH, DOK4, DOLPP1, DPF1, DPH3P1, DPH7, DPPA2, DPPA5, DPRX,
DPYSL4, DRAP1, DSTN, DUS4L, ECHDC3, ECI2, EEF2, EEF2K, EEIG1, EFNA3, EFR3B, EGFLAM, EGLN2, EIF2AK1, EIF2AK2, EIF3C, EIF3L, EIF4EBP3, EIPR1, ELF3, EMC10, ENPP7, EPB41, EPCAM, EPS15L1,
EPS8L1, EPS8L2, ERBB3, ERCC2, ERICH1, ERICH4, ERV3-1, ERVFRD-1, EVPL, EVPLL, EXD3, EXOC3-AS1, EXOC7, EXOG, EXOSC10, EXOSC4, F7, FAAP100, FAAP20, FABP6, FAM178B, FAM180B, FAM186A, FAM209A, FAM217B,
FAM25C, FAM25G, FAM3B, FAM53A, FAM90A1, FBLIM1, FBXL13, FBXL20, FBXL6, FBXO17, FBXO24, FBXW8, FCGBP, FCSK, FERMT1, FFAR1, FFAR3, FGF1, FGF21, FGF3, FGFRL1, FGR, FIGNL1, FITM1, FLII,
FLNA, FLNB, FLT3LG, FNDC11, FNDC8, FNIP1, FOLR1, FOXJ1, FOXN4, FPR2, FSCN2, FSD1, FUT1, FUT2, FUT3, FXYD7, FYB2, FZD9, FZR1, GAD1, GAL3ST1, GALE, GALNT8, GALR3, GARIN1A,
GARIN5A, GAS7, GAS8-AS1, GATA2, GATD1, GBA1, GCGR, GCH1, GCNT1, GCNT2, GDF1, GGA3, GGACT, GGT1, GGT6, GHDC, GIGYF1, GIGYF2, GINS2, GIPC3, GJB3, GLI2, GLT6D1, GLYCTK, GMDS,
GML, GMPS, GNA15, GNAT1, GNB1, GNG13, GOLGA7B, GOT1L1, GPATCH2L, GPIHBP1, GPLD1, GPR119, GPR153, GPR3, GPR35, GPRC5A, GPS1, GPSM1, GRAMD1A, GRB7, GRK1, GRM5, GSDMB, GSDMD, GSE1,
GTF2H4, GUCA2B, GUK1, GZMM, H1-8, H3-5, HABP2, HAGHL, HAP1, HAS3, HAUS1, HBQ1, HCFC1R1, HCN2, HDHD3, HDHD5, HELZ2, HERC2, HES5, HFE, HHAT, HIPK1, HIPK4, HMGCLL1, HMGN2,
HMOX1, HMOX2, HNF1A, HNF4A, HNRNPL, HRH2, HSP90B1, HTR1F, HTR3E, HTRA2, HYAL2, HYPK, ICOSLG, IDNK, IER2, IER5L, IFNLR1, IFRD2, IFT88, IGFALS, IGFBP2, IGLL1, IGLL5, IGSF21, IKBKE,
IKBKG, IL12RB1, IL16, IL17C, IL17RE, IL1R2, IL25, IL3, IL31, IL34, IL38, IL3RA, IL4, IL40, IL6R, IMPG1, INHBE, INKA2, INSL3, INSR, INTS1, INTS11, IPO5, IQCK, IRF9,
ISCA1, ISM2, ITGAL, IZUMO4, JAK1, JAK3, JMJD7, JPT1, KATNA1, KCNA2, KCNAB2, KCNE1, KCNE4, KCNJ11, KCNK16, KCNK6, KCNK7, KCNN3, KCNQ1, KDM4C, KICS2, KLC2, KLF1, KLHL18, KLHL30,
KLKB1, KNDC1, KNG1, KRABD5, KRT15, KRT16, KRT17, KRT78, KRT8, KRTAP10-10, KRTAP10-2, KRTAP5-1, KRTAP5-3, KRTAP5-8, KRTAP9-9, L2HGDH, LAMA5, LAMB3, LAT2, LAX1, LCN10, LCN12, LCNL1, LDLRAD4, LENG1,
LGALS12, LGALS13, LGALS14, LGALS4, LIG4, LILRA2, LILRA4, LIM2, LIN7B, LINC01565, LINC02908, LINGO3, LMAN2, LMNTD2, LMTK1, LMTK2, LNX1, LNX2, LONRF1, LPAR2, LPCAT1, LPIN1, LRP5, LRP8, LRR1,
LRRC19, LRRC25, LRRC26, LRRC43, LRRC47, LRRC55, LRRC8E, LRRFIP1, LSM7, LSP1, LSR, LTB4R, LTBP4, LTF, LTK, LUC7L3, LXN, LY6D, LY6E, LY6G6C, LY96, LYSMD4, LZTS3, MAB21L4, MAFK,
MAK, MAL2, MAMDC4, MAMSTR, MAP1LC3A, MAP2K1, MAP4K2, MAPK13, MAPK14, MAPK15, MAPK9, MAPKAP1, MAPT, MARVELD3, MAS1, MASP2, MCL1, MCM5, MCM8, MCRIP1, MDM4, MED25, MEN1, METAP1D, MFNG,
MFSD6L, MGAT4B, MGRN1, MIEF2, MIOX, MISP, MMEL1, MMS19, MOB3A, MOCOS, MOGAT3, MPDU1, MPG, MPHOSPH9, MPIG6B, MPP3, MPST, MRM1, MRPL12, MRPL14, MRPL33, MRPL47, MRPL53, MRPS10, MRPS21,
MRPS34, MRTFB, MSANTD3-TMEFF1, MSH2, MSLN, MT3, MT4, MTA1, MTA3, MTCH2, MTERF4, MTIF3, MTNR1A, MUC4, MUC6, MX1, MX2, MYCL, MYL11, MYL5, MYL6B, MYLIP, MYLK3, MYO10, MYO1C,
MYO1F, MYO5B, MYO7A, MYO7B, MYOM3, MYRF, NAA10, NAA16, NADK, NANOS1, NANOS2, NANS, NAPSA, NAXE, NCALD, NCAN, NCAPG2, NCEH1, NCKAP1L, NDUFA11, NDUFA6, NDUFS8, NECTIN2, NEK6, NFAM1,
NFATC2, NFE2, NFKBID, NHERF4, NINJ1, NIPA2, NIPAL2, NIPAL3, NKAPD1, NKD2, NLRC4, NLRP10, NLRP12, NLRP2, NLRP7, NLRP9, NMBR, NME2, NMNAT2, NODAL, NOL3, NOLC1, NOS3, NOX3, NOXA1,
NOXO1, NPDC1, NPLOC4, NPM2, NPW, NR1D1, NR2E3, NRIP3, NRROS, NRXN3, NSD2, NSUN5, NTSR1, NUDC, NUDT1, NUDT14, NUDT7, NUP210, NUPR1, NVL, NWD1, NXNL1, NXPH4, OASL, OBP2B,
OCEL1, OCM, OGA, OLAH, OR2C1, OSGIN1, OTOF, OTOS, OTUB1, OVCA2, OXT, PABIR2, PABPN1L, PACSIN2, PADI1, PAGE4, PAIP1, PAK6, PALM2AKAP2, PALS1, PAMR1, PANK4, PARD6B, PARP10, PARVB,
PCCB, PCOLCE, PCP2, PCSK6, PCYT2, PDCD7, PDCL3, PDE6B, PDE6C, PDE6G, PDLIM2, PEX10, PEX11B, PEX39, PFKP, PGA3, PGA5, PGGHG, PGLYRP2, PGM3, PGPEP1, PHACTR3, PHKG1, PHPT1, PI16,
PI4K2B, PI4KA, PIAS2, PIAS4, PICK1, PIGS, PIGX, PIK3IP1, PIK3R5, PILRA, PIM3, PIP, PIP4K2C, PITPNA, PITRM1, PIWIL1, PKLR, PKN1, PKNOX1, PLA2G10, PLA2G15, PLA2G2F, PLA2G3, PLA2G4B, PLAAT2,
PLAAT4, PLAC8, PLCD1, PLEC, PLEKHD1, PLEKHG6, PLPBP, PLS1, PLVAP, PLXNB1, PLXNB3, PNKD, PNMA3, PNMA8A, PNOC, PNPLA2, PNPLA3, PNPLA4, PNPLA5, PODNL1, POFUT1, POLD3, POLR1D, POLRMT, POU2F3,
PPEF1, PPFIA1, PPL, PPOX, PPP1R13B, PPP2R2C, PPP2R5C, PPP3CB, PPP4R2, PRAM1, PRAMEF20, PRAP1, PRDX2, PRKAG2, PRKAR1B, PRKCA, PRKCZ, PRKD2, PRM1, PRODH2, PRR15L, PRR19, PRR5L, PRRG4, PRRX2,
PRSS57, PRTN3, PSMB2, PSMD1, PSMD5, PSME1, PTGER1, PTGES, PTK2B, PTK6, PTP4A2, PTP4A3, PTPMT1, PTPN1, PTPN20, PTPN6, PTPRA, PTPRH, PTPRU, PUS1, PXN, PXYLP1, PYGB, QRICH2, R3HDML,
RAB3IP, RAB40B, RAB4A, RABGGTA, RAC1, RAC2, RAD51D, RADIL, RAI1, RALGDS, RAMP1, RANBP6, RAP1GAP2, RAPGEF4, RASD2, RASGEF1A, RASGRP1, RASSF2, RAX2, RBM15B, RBM47, RBP5, RCVRN, RDH13, RENBP,
REXO2, RGS11, RGS6, RHBDL2, RHOD, RHOH, RHOT2, RHOV, RIGI, RIMBP3B, RINL, RIPOR2, RNASEL, RNF151, RNF166, RNF181, RNF183, RNF186, RNF19A, RNF208, RNH1, ROPN1B, RORC, RPL7L1, RPS2,
RPS6KB2, RRAS2, RSPH10B2, RTEL1, RUFY4, RUNDC3A, S100A6, S100A7A, SAC3D1, SACK1C, SACK1D, SACM1L, SALL2, SAMD12, SAP25, SAR1B, SARDH, SAXO5, SCFD2, SCGB1D4, SCIMP, SCN2B, SCN4A, SCN7A, SCNN1A,
SCNN1G, SCO2, SDC1, SDCBP2, SEC14L1, SECTM1, SEMA3B, SEPTIN4, SERF2, SERPINA1, SERPINC1, SERPINF1, SET, SF3B6, SFTPA1, SFTPA2, SFTPC, SGCA, SGPP1, SGSH, SH2D4B, SH2D6, SH3BP2, SH3YL1, SHARPIN,
SHISA5, SHPK, SHROOM2, SIGLEC10, SIGLEC11, SIGLEC8, SIGLEC9, SIPA1, SIRT6, SLC10A2, SLC12A7, SLC12A8, SLC16A3, SLC18B1, SLC1A6, SLC22A20P, SLC25A22, SLC25A30, SLC25A34, SLC25A41, SLC26A6, SLC27A2, SLC28A1, SLC28A3, SLC29A4,
SLC2A4, SLC2A5, SLC35A2, SLC41A3, SLC44A2, SLC44A4, SLC45A4, SLC46A2, SLC47A2, SLC49A3, SLC51B, SLC52A1, SLC5A1, SLC61A1, SLC6A6, SLC7A13, SLC8A2, SLC9A3, SLCO2B1, SMAD3, SMARCD3, SMC5, SMIM24, SMIM29, SMPDL3B,
SMTN, SMTNL1, SNAP91, SNRNP70, SNU13, SNX10, SNX6, SOHLH1, SOST, SPACA3, SPATA2L, SPATC1, SPCS2, SPDYE2, SPDYE2B, SPDYE5, SPEN, SPIB, SPINT2, SPMIP5, SPNS3, SPOUT1, SPRR1A, SPRYD4, SPSB1,
SRARP, SRMS, SRRM5, SSH3, SSTR5, STAB1, STAG3, STAP2, STAT4, STPG1, STRA6, STRBP, STRN4, STUB1, SUGP2, SULT2B1, SUN1, SUN5, SUPT5H, SURF1, SUSD3, SUV39H1, SWSAP1, SYCP2, SYNGR2,
SYNGR3, SYT7, SYT8, TAB1, TACC1, TACC3, TAF11, TAF1C, TAFA5, TARS2, TCAP, TCEA2, TCF25, TECR, TEF, TEKT2, TEKTIP1, TESC, TESMIN, TEX11, TEX19, TEX2, TFAP2C, TFCP2L1, TGFBI,
TGFBR3, TGM2, THEMIS2, THTPA, TICAM1, TIMM10B, TIMM29, TINAG, TIPE2, TKT, TKTL1, TLE5, TLE6, TLR2, TM4SF5, TM6SF1, TM7SF2, TMC7, TMEM11, TMEM116, TMEM121B, TMEM132D, TMEM150A, TMEM184A, TMEM205,
TMEM216, TMEM223, TMEM233, TMEM236, TMEM242, TMEM25, TMEM59L, TMEM80, TMEM81, TMEM82, TMEM86B, TMEM91, TMEM92, TMIGD2, TMPRSS2, TMPRSS4, TMSB4X, TMSB4XP8, TNFAIP8L2-SCNM1, TNFRSF14, TNFRSF17, TNFRSF1B, TNFRSF25, TNFRSF4, TNFRSF6B,
TNFRSF8, TNFSF12-TNFSF13, TNFSF13, TNXB, TOX3, TP53, TP73, TPPP, TPSAB1, TPSD1, TPSG1, TPTE2, TRAPPC2L, TRAPPC5, TREH, TRIM29, TRIM37, TRIM72, TRIOBP, TRIP11, TRIT1, TROAP, TRPM5, TRPT1, TRPV1,
TRPV2, TSC22D3, TSGA10IP, TSPAN10, TSPAN9, TSR2, TSSK2, TTC22, TTC24, TTC39B, TTC5, TTLL10, TTYH2, TTYH3, TUB, TUBA4A, TUBGCP2, TUBGCP5, TUBGCP6, TULP1, TUSC2, TVP23A, TXNDC12, TXNDC17, TXNDC5,
TXNRD3, TYK2, UBA1, UBA52, UBE2F, UBL4B, UCKL1, UFSP2, UGDH, UNC93B1, UNKL, UQCRHL, URGCP-MRPS24, UROC1, USP18, USP19, USP28, USP30, USP33, USP36, UTRN, UTS2, VARS2, VEGFB, VEPH1,
VIL1, VPREB1, VPS13C, VPS35L, VPS37C, WBP2, WDR24, WDR5, WDR90, WDR93, WFDC3, WIPI2, WNT3A, WNT8A, WSCD1, WWP2, XKR8, XPC, YIF1B, YIPF2, YJU2, ZACN, ZAP70, ZBTB7C, ZC3H14,
ZDHHC1, ZFAND1, ZFHX2, ZFP36, ZFTRAF1, ZFYVE1, ZFYVE28, ZG16, ZGLP1, ZMYND10, ZNF106, ZNF138, ZNF157, ZNF182, ZNF185, ZNF205, ZNF253, ZNF276, ZNF3, ZNF324, ZNF331, ZNF383, ZNF479, ZNF480, ZNF483,
ZNF491, ZNF501, ZNF554, ZNF562, ZNF584, ZNF587, ZNF615, ZNF626, ZNF679, ZNF688, ZNF768, ZNF784, ZNF839, ZNF91, ZSCAN10, ZSCAN2, ZSCAN30

Link: http://www.ncbi.nlm.nih.gov/gene/6591
